Set: inversion
Species: Homo sapiens
Database: Harmonizome dataset GeneRIF Biological Term Annotations
Set type: biological term
Association: gene-biological term associations from literature-supported statements describing functions of genes
Measurement: association by literature curation

Genes (36):
ATP13A4, BDNF, CBFA2T3, CDKN1C, CHRNA7, CRHR1, CRYBB2, DKC1, DMD, F12, F8, GATA2, GLIS2, GTF2IRD2, HLA-G, HOXA@, IDO1, INVS, KMT2A, MAPT, MECOM, MICB, MID1, MLLT10, MSH2,
NR0B1, PICALM, PLP1, SLC3A1, SLC9A9, SNCA, TERT, TG, TP53, TPH1, UNC13D
